# glucagon receptor binding

Organism: Danio rerio
Source: Gene Ontology annotations
Aspect: molecular function
Evidence codes: IBA biological aspect of ancestor; IDA direct assay

Binding to a glucagon receptor.

Genes annotated directly (2):
- gcga (glucagon a): enables, IDA; IDA PMID:19793957; IBA
- gcgb (glucagon b): enables, IBA

Identifier: GO:0031769
Parent terms: is a G protein-coupled receptor binding
